Organism: Homo sapiens
Source: miEAA, miRTarBase mature

microRNAs (1):
hsa-miR-106b-5p

microRNA set: HMGCL
